3',5'-cGMP-inhibited cyclic-nucleotide phosphodiesterase activity
Homo sapiens, Gene Ontology annotations

Catalysis of the reaction: nucleoside 3',5'-cyclic phosphate + H2O = nucleoside 5'-phosphate; catalytic activity is decreased in the presence of cGMP.

Identifier: GO:0004119
Parent terms: is a 3',5'-cyclic-nucleotide phosphodiesterase activity
Aspect: molecular function
Evidence codes: IDA direct assay; TAS traceable author statement

Genes annotated directly (1):
- PDE3A (phosphodiesterase 3A): enables, IDA PMID:8155697; TAS PMID:9173884
